Organism: Mus musculus
Source: Alliance of Genome Resources curated wild-type expression
Aspect: anatomical structure

Genes expressed here (309):
- Map3k5: (TS15, RNA in situ) PMID:17602894
- Foxd4: (TS13, RNA in situ) PMID:8530406
- Nodal: (TS12, knock-in reporter) PMID:10964471
- Nkx2-5 (NK2 homeobox 5): (TS21, RNA in situ) PMID:41155247
- P3h1: (TS19, RNA in situ) PMID:18798549; (TS17, RNA in situ) PMID:18798549; 2 more
- Fgg: (TS12, RNA in situ) PMID:22008794; (TS13, RNA in situ) PMID:22008794
- Epo: (TS12, immunohistochemistry)
- Prmt1: (TS13, knock-in reporter) PMID:10848611
- Nrg1: (TS16, RNA in situ) PMID:9342050
- Tsc22d1: (TS21, RNA in situ) PMID:10473130
- Trpv4: (TS20, knock-in reporter) PMID:33620083
- Htr2a: (TS13, immunohistochemistry) PMID:10978843; (TS19, immunohistochemistry) PMID:10978843
- Ripk4: (TS12, RNA in situ) PMID:22008794
- Cdc45: (TS17, RNA in situ) PMID:18798549
- Shh: (TS17, immunohistochemistry) PMID:24401371; (TS17, immunohistochemistry) PMID:15075292; 158 more
- Peli1: (TS17, RNA in situ) PMID:18798549
- Dab2: (TS15, immunohistochemistry) PMID:18680569
- Rbp1: (TS13, immunohistochemistry) PMID:2170099
- Ptprd: (TS13, RNA in situ) PMID:18973680
- Anxa5: (TS19, RNA in situ) PMID:11731255; (TS19, knock-in reporter) PMID:11731255
- St8sia6: (TS14, RNA in situ) PMID:22008794; (TS13, RNA in situ) PMID:22008794; 1 more
- Sfrp2: (TS17, RNA in situ) PMID:26238476
- Ndrg1: (TS13, RNA in situ) PMID:22008794
- Prdm12: (TS15, immunohistochemistry) PMID:32000999
- Cd109: (TS19, immunohistochemistry) PMID:38357665; (TS20, immunohistochemistry) PMID:38357665; 1 more
- Dmgdh: (TS12, RNA in situ) PMID:22008794; (TS14, RNA in situ) PMID:22008794; 1 more
- Mkx (mohawk homeobox): (TS19, RNA in situ) PMID:16408284
- Six1: (TS13, RNA in situ) PMID:7720577; (TS17, RNA in situ) PMID:7720577; 1 more
- Lama1: (TS19, immunohistochemistry) PMID:17676646; (TS17, immunohistochemistry) PMID:17676646
- Gsc: (TS13, knock-in reporter) PMID:17127040
- Irx2: (TS19, RNA in situ) PMID:11520674
- Mixl1: (TS14, immunohistochemistry) PMID:24632399; (TS12, RNA in situ) PMID:11084649; 1 more
- Ahnak: (TS14, immunohistochemistry) PMID:14516657
- S100a10: (TS21, RNA in situ) PMID:41155247
- Dag1: (TS17, immunohistochemistry) PMID:17676646; (TS19, immunohistochemistry) PMID:17676646
- Msx2: (TS19, RNA in situ) PMID:9207129
- Chrd: (TS17, RNA in situ) PMID:10769235; (TS13, RNA in situ) PMID:10767089
- Myom2: (TS13, RNA in situ) PMID:22008794; (TS12, RNA in situ) PMID:22008794
- P3h2: (TS15, RNA in situ) PMID:18798549; (TS19, RNA in situ) PMID:18798549; 2 more
- Htra1: (TS12, RNA in situ) PMID:18570253; (TS14, RNA in situ) PMID:18570253; 3 more
- Lhx1: (TS13, knock-in reporter) PMID:10864462
- Papss1: (TS17, RNA in situ) PMID:18798549
- Tmod2: (TS19, knock-in reporter) PMID:12799133
- Sema5a: (TS16, RNA in situ) PMID:8817451; (TS18, RNA in situ) PMID:8817451; 1 more
- Prdm9 (PR domain containing 9): (TS17, immunohistochemistry) PMID:32000999
- Ednrb: (TS17, RNA in situ) PMID:26238476
- Or52e19b: (TS20, immunohistochemistry) PMID:26116001
- Daam2: (TS15, RNA in situ) PMID:15533824
- Mdfi: (TS19, RNA in situ) PMID:8797820
- Ankrd33b: (TS13, RNA in situ) PMID:22008794; (TS14, RNA in situ) PMID:22008794
- Rttn (rotatin): (TS13, RNA in situ) PMID:11900971; (TS15, knock-in reporter) PMID:11900971
- Npr3: (TS17, RNA in situ) PMID:15196958
- Lepr: (TS20, RNA in situ) PMID:10711499; (TS16, RNA in situ) PMID:10711499
- Sox10: (TS21, RNA in situ) PMID:41155247
- Pkd1l1: (TS13, RNA in situ) PMID:22008794
- Moxd1 (monooxygenase, DBH-like 1): (TS13, RNA in situ) PMID:22008794; (TS14, RNA in situ) PMID:22008794; 1 more
- Arid3b: (TS19, RNA in situ) PMID:39479525; (TS17, RNA in situ) PMID:39479525
- Ttc6: (TS14, RNA in situ) PMID:22008794; (TS13, RNA in situ) PMID:22008794; 1 more
- Fbxo8: (TS17, RNA in situ) PMID:26238476
- Arl13b: (TS12, immunohistochemistry) PMID:31887266
- Pdgfc: (TS19, immunohistochemistry) PMID:11744381; (TS15, knock-in reporter) PMID:35876806
- Nog: (TS16, knock-in reporter) PMID:9585504; (TS19, RNA in situ) PMID:18691704; 16 more
- Acan (aggrecan): (TS21, RNA in situ) PMID:41155247; (TS21, RNA in situ) PMID:16678811; 1 more
- Smoc1: (TS13, RNA in situ) PMID:18973680
- Ddo: (TS13, RNA in situ) PMID:22008794
- Krt7 (keratin 7): (TS13, RNA in situ) PMID:22008794; (TS12, RNA in situ) PMID:22008794
- Grhl3: (TS15, RNA in situ) PMID:17720888
- Bicc1 (BicC family RNA binding protein 1): (TS12, RNA in situ) PMID:22008794; (TS20, RNA in situ) PMID:11231089; 1 more
- Scara3: (TS12, RNA in situ) PMID:22008794; (TS13, RNA in situ) PMID:22008794
- Sod1: (TS13, RNA in situ) PMID:17786570
- Bgn: (TS20, immunohistochemistry) PMID:39951526
- Irx1: (TS19, RNA in situ) PMID:11520674
- S100a1: (TS21, RNA in situ) PMID:41155247
- Gdf1: (TS15, RNA in situ) PMID:11071769
- Rab13 (RAB13, member RAS oncogene family): (TS21, RNA in situ) PMID:41155247
- Sgca: (TS17, RNA in situ) PMID:25091331; (TS15, RNA in situ) PMID:25091331
- Ca3: (TS14, RNA in situ) PMID:22008794; (TS12, RNA in situ) PMID:22008794
- Bmp2: (TS14, RNA in situ) PMID:7605753
- Gli2: (TS12, RNA in situ) PMID:9636069
- Nck2: (TS17, knock-in reporter) PMID:12808099; (TS13, knock-in reporter) PMID:12808099
- Foxd3: (TS21, RNA in situ) PMID:41155247
- Epor: (TS12, immunohistochemistry)
- Sox6: (TS17, RNA in situ) PMID:9755172; (TS19, RNA in situ) PMID:16678811
- Septin9: (TS15, RNA in situ) PMID:12039034
- Etl4: (TS19, RNA in situ) PMID:26678520; (TS13, RNA in situ) PMID:26678520; 22 more
- Cdh2 (cadherin 2): (TS15, immunohistochemistry) PMID:11171330
- T: (TS20, immunohistochemistry) PMID:39976317; (TS20, immunohistochemistry) PMID:8293872; 89 more
- Zic3: (TS15, RNA in situ) PMID:15895369
- Fzd7: (TS17, RNA in situ) PMID:26238476
- Mmp15: (TS12, RNA in situ) PMID:22008794
- Bmp5: (TS13, RNA in situ) PMID:9187146; (TS17, RNA in situ) PMID:17066377
- Igfbp5: (TS13, RNA in situ) PMID:22008794; (TS14, RNA in situ) PMID:22008794; 1 more
- Tapbp: (TS12, RNA in situ) PMID:22008794
- Hoxb4 (homeobox B4): (TS17, immunohistochemistry) PMID:12736215
- Epha2: (TS19, knock-in reporter) PMID:11287184; (TS15, RNA in situ) PMID:7918100; 4 more
- Tmem176a (transmembrane protein 176A): (TS12, RNA in situ) PMID:22008794
- Ptch1: (TS12, knock-in reporter) PMID:12835403
- Ppp1r35: (TS13, knock-in reporter) PMID:32628936; (TS15, knock-in reporter) PMID:32628936
- Cthrc1: (TS13, RNA in situ) PMID:16678498; (TS13, RNA in situ) PMID:18606138; 3 more
- Elof1: (TS13, knock-in reporter) PMID:31276560
- Rec8: (TS13, RNA in situ) PMID:22008794; (TS12, RNA in situ) PMID:22008794
- Tgm2: (TS12, RNA in situ) PMID:22008794; (TS13, RNA in situ) PMID:22008794; 1 more
- Pomt1: (TS14, RNA in situ) PMID:15383666
- Golph3: (TS19, RT-PCR) PMID:9021147
- Wnt5b: (TS17, RNA in situ) PMID:9415428
- Klhl6: (TS13, RNA in situ) PMID:22008794; (TS12, RNA in situ) PMID:22008794
- Mycn: (TS13, RNA in situ) PMID:9519870
- Disp1 (dispatched RND transporter family member 1): (TS15, RNA in situ) PMID:12372258; (TS12, RNA in situ) PMID:12421714
- Calca: (TS13, RNA in situ) PMID:22008794; (TS12, RNA in situ) PMID:22008794
- Pkd2: (TS17, knock-in reporter) PMID:12062060
- F5: (TS13, RNA in situ) PMID:22008794; (TS12, RNA in situ) PMID:22008794
- Gli1 (GLI-Kruppel family member GLI1): (TS16, RNA in situ) PMID:18827223
- Lyve1: (TS18, immunohistochemistry) PMID:15162517
- Jazf1: (TS17, RNA in situ) PMID:26238476
- Stip1: (TS16, immunohistochemistry) PMID:19760599
- Pald1: (TS17, knock-in reporter) PMID:22354871
- Itga3: (TS13, RNA in situ) PMID:18973680
- Dkk1: (TS20, RNA in situ) PMID:16195809
- Col2a1: (TS15, RNA in situ) PMID:9119111; (TS15, RNA in situ) PMID:1879363; 18 more
- Use1: (TS14, RNA in situ) PMID:16939003
- Selenop: (TS12, RNA in situ) PMID:22008794; (TS15, RNA in situ) PMID:22008794; 1 more
- Dlg1: (TS13, knock-in reporter) PMID:11238884
- Arhgef16: (TS13, RNA in situ) PMID:14613977
- Epyc: (TS19, immunohistochemistry) PMID:12122449
- Slit2: (TS14, RNA in situ) PMID:10349621; (TS14, RNA in situ) PMID:20941780; 8 more
- Msx1: (TS15, knock-in reporter) PMID:9256350
- Cdx2: (TS14, immunohistochemistry) PMID:8573715; (TS15, immunohistochemistry) PMID:8573715
- Acvr1: (TS13, immunohistochemistry) PMID:10704880; (TS15, immunohistochemistry) PMID:10704880; 6 more
- Zfp704: (TS15, knock-in reporter) PMID:17693064; (TS17, knock-in reporter) PMID:17693064; 1 more
- Wnt11: (TS19, RNA in situ) PMID:18364260
- Gsn: (TS13, RNA in situ) PMID:22008794; (TS12, RNA in situ) PMID:22008794
- Anxa4: (TS15, immunohistochemistry) PMID:8744441; (TS13, immunohistochemistry) PMID:8744441; 2 more
- Gask1b: (TS17, RNA in situ) PMID:18956345
- Pm20d1 (peptidase M20 domain containing 1): (TS13, RNA in situ) PMID:22008794
- Fut4: (TS15, immunohistochemistry) PMID:6113181
- Sdsl: (TS13, RNA in situ) PMID:22008794; (TS12, RNA in situ) PMID:22008794
- Ep300 (E1A binding protein p300): (TS19, immunohistochemistry) PMID:10610021; (TS20, immunohistochemistry) PMID:10610021; 1 more
- Bmp7: (TS12, knock-in reporter) PMID:17936743; (TS14, RNA in situ) PMID:7605753; 8 more
- Fgfbp3: (TS17, RNA in situ) PMID:26238476
- Sulf2 (sulfatase 2): (TS17, knock-in reporter) PMID:17593974; (TS19, knock-in reporter) PMID:17593974; 1 more
- Cdh3: (TS12, immunohistochemistry) PMID:3539943
- Zmiz1: (TS13, RNA in situ) PMID:18053775
- Plpp3: (TS13, knock-in reporter) PMID:19123136; (TS18, knock-in reporter) PMID:19123136; 1 more
- Sp5: (TS15, RNA in situ) PMID:11231070; (TS13, RNA in situ) PMID:11071760; 2 more
- Foxa1 (forkhead box A1): (TS17, immunohistochemistry) PMID:15567715; (TS15, RNA in situ) PMID:19720144; 13 more
- Eif3e: (TS20, immunohistochemistry) PMID:9260927
- Dapk3 (death-associated protein kinase 3): (TS17, knock-in reporter) PMID:25304685
- Cdo1: (TS12, RNA in situ) PMID:22008794
- Cobl: (TS13, knock-in reporter) PMID:7586755; (TS17, knock-in reporter) PMID:7586755; 6 more
- Tead1: (TS13, immunohistochemistry) PMID:19004856
- Ric8a: (TS20, knock-in reporter) PMID:12971991
- Tacc1: (TS14, immunohistochemistry) PMID:16496324
- Cd36: (TS13, RNA in situ) PMID:22008794
- Defa-rs2: (TS13, RNA in situ) PMID:22008794; (TS12, RNA in situ) PMID:22008794
- Tmem100: (TS19, knock-in reporter) PMID:20848592
- Grik3: (TS13, RNA in situ) PMID:22008794; (TS14, RNA in situ) PMID:22008794
- Cdh4: (TS19, immunohistochemistry) PMID:9224674; (TS17, immunohistochemistry) PMID:7493641
- Lypd6b: (TS12, RNA in situ) PMID:22008794; (TS13, RNA in situ) PMID:22008794
- Gad1: (TS15, RNA in situ) PMID:11178105
- Ppp1r1a: (TS13, RNA in situ) PMID:18973680
- Foxh1: (TS12, RNA in situ) PMID:10349617; (TS13, RNA in situ) PMID:10349617
- Robo1: (TS14, RNA in situ) PMID:20941780
- Pbx1 (pre B cell leukemia homeobox 1): (TS17, immunohistochemistry) PMID:18691704; (TS20, immunohistochemistry) PMID:18691704; 4 more
- Peli2: (TS17, RNA in situ) PMID:18798549
- Alcam: (TS19, immunohistochemistry) PMID:38357665; (TS14, RNA in situ) PMID:22008794; 4 more
- Crebbp: (TS19, immunohistochemistry) PMID:10610021; (TS20, immunohistochemistry) PMID:10610021; 1 more
- Pbx2: (TS21, immunohistochemistry) PMID:18691704; (TS17, immunohistochemistry) PMID:18691704; 3 more
- Fbxo41: (TS17, RNA in situ) PMID:26238476
- Cav1: (TS20, immunohistochemistry) PMID:38357665; (TS19, immunohistochemistry) PMID:38357665; 1 more
- Kdelr3: (TS12, RNA in situ) PMID:22008794; (TS13, RNA in situ) PMID:22008794
- Wif1: (TS13, RNA in situ) PMID:22008794; (TS12, RNA in situ) PMID:22008794; 1 more
- Sox9: (TS13, immunohistochemistry) PMID:16678811; (TS17, immunohistochemistry) PMID:9119111; 16 more
- Serping1: (TS17, RNA in situ) PMID:18798549
- Rdh5: (TS16, RNA in situ) PMID:9539749; (TS18, RNA in situ) PMID:9539749
- Dpyd: (TS14, RNA in situ) PMID:22008794; (TS13, RNA in situ) PMID:22008794; 1 more
- Pknox1: (TS17, immunohistochemistry) PMID:18691704
- Tcof1 (treacle ribosome biogenesis factor 1): (TS14, RNA in situ) PMID:9158147; (TS13, RNA in situ) PMID:9158147
- Zeb2: (TS15, RNA in situ) PMID:16957952
- Adgrv1: (TS12, RNA in situ) PMID:11606593
- Casp3: (TS20, immunohistochemistry) PMID:18691704; (TS19, immunohistochemistry) PMID:18691704
- Tmem176b (transmembrane protein 176B): (TS12, RNA in situ) PMID:22008794; (TS13, RNA in situ) PMID:22008794
- Pkd1: (TS19, knock-in reporter) PMID:11593033
- Mturn: (TS13, RNA in situ) PMID:22008794; (TS12, RNA in situ) PMID:22008794
- Yap1: (TS17, immunohistochemistry) PMID:19004856; (TS13, immunohistochemistry) PMID:19004856
- Ebf3: (TS17, RNA in situ) PMID:26238476
- Col11a1: (TS19, RNA in situ) PMID:9560475; (TS20, RNA in situ) PMID:9560475
- Nes (nestin): (TS17, immunohistochemistry) PMID:9917366
- Arsi: (TS20, RNA in situ) PMID:20503373
- Fgf8: (TS17, RNA in situ) PMID:9415428
- Naip1: (TS21, RNA in situ) PMID:11930148
- Aebp1: (TS19, immunohistochemistry) PMID:15749083
- Set: (TS18, immunohistochemistry) PMID:10847589
- Htr2c: (TS19, immunohistochemistry) PMID:10978843
- Gal: (TS13, RNA in situ) PMID:18973680; (TS14, RNA in situ) PMID:18973680
- Uchl1: (TS17, immunohistochemistry) PMID:14562616
- Prox1: (TS13, knock-in reporter) PMID:12351178
- Arl4a: (TS12, RNA in situ) PMID:22008794; (TS13, RNA in situ) PMID:22008794
- Adcy8 (adenylate cyclase 8): (TS12, RNA in situ) PMID:22008794; (TS14, RNA in situ) PMID:22008794
- Prkd3: (TS19, immunohistochemistry) PMID:18439271; (TS20, immunohistochemistry) PMID:18439271; 1 more
- P3h3: (TS15, RNA in situ) PMID:18798549; (TS17, RNA in situ) PMID:18798549; 2 more
- Crim1: (TS17, RNA in situ) PMID:10642437
- Sulf1: (TS13, RNA in situ) PMID:22008794; (TS19, RNA in situ) PMID:17593974
- Meis2: (TS17, RNA in situ) PMID:18691704; (TS17, RNA in situ) PMID:26238476; 3 more
- Epb41l3: (TS13, RNA in situ) PMID:22008794
- Spred2: (TS17, knock-in reporter) PMID:20882678; (TS19, knock-in reporter) PMID:20882678; 1 more
- Cfap144: (TS13, RNA in situ) PMID:22008794; (TS12, RNA in situ) PMID:22008794
- Syk (spleen tyrosine kinase): (TS19, RNA in situ) PMID:17203242
- Skp1: (TS19, RT-PCR) PMID:9021147
- Hoxb1: (TS17, RNA in situ) PMID:9415428
- Vangl1: (TS13, immunohistochemistry) PMID:18296642
- Tubg2: (TS15, immunohistochemistry) PMID:28263766
- Prickle2: (TS12, RNA in situ) PMID:22008794
- Pbx3: (TS20, RNA in situ) PMID:18691704; (TS17, RNA in situ) PMID:18691704; 1 more
- Mmadhc: (TS19, RNA in situ) PMID:21536470
- Mmachc: (TS19, RNA in situ) PMID:21536470
- Trp53bp2: (TS19, RT-PCR) PMID:9021147
- Hspg2 (perlecan (heparan sulfate proteoglycan 2)): (TS15, immunohistochemistry) PMID:3665768
- Cdkn1a: (TS19, immunohistochemistry) PMID:33575260; (TS17, immunohistochemistry) PMID:33575260
- Plppr1: (TS17, RNA in situ) PMID:26238476
- Nck1: (TS17, knock-in reporter) PMID:12808099
- Trp53inp1: (TS13, RNA in situ) PMID:22008794; (TS12, RNA in situ) PMID:22008794
- Robo2 (roundabout guidance receptor 2): (TS15, RNA in situ) PMID:20941780
- Stam2: (TS19, knock-in reporter) PMID:22143071
- Erich2: (TS12, RNA in situ) PMID:22008794; (TS14, RNA in situ) PMID:22008794
- Ncam1: (TS17, immunohistochemistry) PMID:8719347; (TS17, immunohistochemistry) PMID:8722511; 3 more
- Upk3a: (TS12, RNA in situ) PMID:22008794
- Meis1: (TS20, RNA in situ) PMID:18691704; (TS19, RNA in situ) PMID:18691704; 3 more
- Hes1: (TS15, immunohistochemistry) PMID:31634536
- Dvl3: (TS17, RNA in situ) PMID:8922524
- Kit: (TS17, RNA in situ) PMID:26238476
- Sall3: (TS12, RNA in situ) PMID:8798152; (TS14, RNA in situ) PMID:8798152; 2 more
- Mcc: (TS15, knock-in reporter) PMID:22016184; (TS13, knock-in reporter) PMID:22016184
- Fuz: (TS13, RNA in situ) PMID:21840926; (TS15, RNA in situ) PMID:21840926
- Ccn2 (cellular communication network factor 2): (TS12, RNA in situ) PMID:22008794; (TS16, RNA in situ) PMID:15376321; 1 more
- Noto: (TS20, RNA in situ) PMID:15231714; (TS19, knock-in reporter) PMID:20197654; 11 more
- Lgals3: (TS14, immunohistochemistry) PMID:7655085; (TS13, immunohistochemistry) PMID:7655085; 3 more
- Sel1l3: (TS12, RNA in situ) PMID:22008794; (TS13, RNA in situ) PMID:22008794
- Tmprss2: (TS12, RNA in situ) PMID:22008794; (TS13, RNA in situ) PMID:22008794
- Flrt3: (TS12, RNA in situ) PMID:18448090; (TS13, knock-in reporter) PMID:18448090
- Prnp: (TS16, immunohistochemistry) PMID:19760599
- Nav3: (TS13, RNA in situ) PMID:22008794
- Clcn2: (TS13, RNA in situ) PMID:22008794; (TS12, RNA in situ) PMID:22008794
- Bmp3: (TS13, RNA in situ) PMID:9056639
- Lmx1a: (TS17, RNA in situ) PMID:12351192
- Osbpl5: (TS14, RNA in situ) PMID:22008794; (TS12, RNA in situ) PMID:22008794
- Bcor: (TS19, RNA in situ) PMID:17344103
- Tctn1: (TS15, knock-in reporter) PMID:16357211
- Jtb: (TS21, RNA in situ) PMID:41155247
- Krt19 (keratin 19): (TS14, knock-in reporter) PMID:11062258; (TS14, RNA in situ) PMID:11062258
- Isl1: (TS17, RNA in situ) PMID:26238476
- Igdcc4: (TS17, RNA in situ) PMID:10708514; (TS15, RNA in situ) PMID:10708514
- Fzd6: (TS14, RNA in situ) PMID:10559494; (TS17, RNA in situ) PMID:10559494; 2 more
- D230030E09Rik: (TS14, RNA in situ) PMID:20153842; (TS12, RNA in situ) PMID:20153842; 3 more
- Otx2: (TS13, RNA in situ) PMID:7607086; (TS14, knock-in reporter) PMID:7588062
- Gpr161 (G protein-coupled receptor 161): (TS15, RNA in situ) PMID:23332756
- Tubg1: (TS15, immunohistochemistry) PMID:28263766
- Ate1: (TS15, knock-in reporter) PMID:12098698; (TS17, knock-in reporter) PMID:12098698
- Comp (cartilage oligomeric matrix protein): (TS21, immunohistochemistry) PMID:11052496
- Dgkq: (TS17, immunohistochemistry) PMID:24079595
- Zfp521: (TS12, RT-PCR) PMID:21326203
- Malat1: (TS12, RNA in situ) PMID:22008794
- Meis3: (TS20, RNA in situ) PMID:18691704; (TS20, immunohistochemistry) PMID:18691704; 2 more
- Hoxb6 (homeobox B6): (TS13, RNA in situ) PMID:9108390
- Pam16: (TS20, immunohistochemistry) PMID:12704206
- Trim71: (TS17, immunohistochemistry) PMID:20824311
- Zmiz2: (TS13, RNA in situ) PMID:18053775
- Plppr2: (TS17, RNA in situ) PMID:26238476
- Sostdc1: (TS12, RNA in situ) PMID:22008794; (TS14, RNA in situ) PMID:22008794; 1 more
- Smad2: (TS15, immunohistochemistry) PMID:12799085; (TS17, immunohistochemistry) PMID:12799085; 1 more
- Foxf1: (TS14, RNA in situ) PMID:17962963; (TS20, knock-in reporter) PMID:12711542
- Eftud2: (TS15, RNA in situ) PMID:31276534
- Rbp4: (TS19, RNA in situ) PMID:12663486
- Ddx3x: (TS19, RT-PCR) PMID:9021147; (TS19, northern) PMID:8948440
- Foxd1: (TS13, RNA in situ) PMID:22008794
- Defa29: (TS13, RNA in situ) PMID:22008794; (TS12, RNA in situ) PMID:22008794
- Serpinc1: (TS17, RNA in situ) PMID:18798549
- Agrn: (TS17, RNA in situ) PMID:18798549
- Mnx1: (TS13, immunohistochemistry) PMID:19097184; (TS12, RNA in situ) PMID:22008794; 2 more
- Tcf12: (TS13, RNA in situ) PMID:15018808
- Tes: (TS13, knock-in reporter) PMID:17937400; (TS18, knock-in reporter) PMID:17937400; 2 more
- Ezr: (TS15, RNA in situ) PMID:15465499
- Ippk: (TS14, knock-in reporter) PMID:15939868
- Lrig1: (TS13, RNA in situ) PMID:22008794; (TS12, RNA in situ) PMID:22008794
- Cd44 (CD44 antigen): (TS17, immunohistochemistry) PMID:7507029
- Brwd1: (TS20, immunohistochemistry) PMID:12889071
- Serpinh1: (TS17, immunohistochemistry) PMID:9880238
- Vtn: (TS17, RNA in situ) PMID:7544171; (TS15, RNA in situ) PMID:22008794; 3 more
- Notch2 (notch 2): (TS12, RNA in situ) PMID:8645602
- Dvl2: (TS13, RNA in situ) PMID:8887313
- Col11a2: (TS19, RNA in situ) PMID:9560475; (TS20, RNA in situ) PMID:9560475
- Zeb1: (TS19, knock-in reporter) PMID:16598713; (TS13, knock-in reporter) PMID:16598713; 3 more
- Ric8b: (TS13, knock-in reporter) PMID:32392211; (TS15, knock-in reporter) PMID:32392211
- Tox2: (TS15, RNA in situ) PMID:30787437; (TS17, RNA in situ) PMID:30787437
- Atp9a: (TS13, RNA in situ) PMID:22008794; (TS12, RNA in situ) PMID:22008794
- Mtrr: (TS15, knock-in reporter) PMID:17369066
- Adgrg1 (adhesion G protein-coupled receptor G1): (TS17, RNA in situ) PMID:25547674
- Plet1: (TS14, RNA in situ) PMID:22008794; (TS12, RNA in situ) PMID:22008794
- Fn1: (TS20, immunohistochemistry) PMID:8937746; (TS17, immunohistochemistry) PMID:8937746; 5 more
- Irx5: (TS19, RNA in situ) PMID:11520674
- Gata6: (TS20, immunohistochemistry) PMID:14516673
- Sox5: (TS19, RNA in situ) PMID:16678811; (TS17, RNA in situ) PMID:9755172
- Dmbt1: (TS15, knock-in reporter) PMID:15452149
- Foxa2 (forkhead box A2): (TS17, RNA in situ) PMID:9415428; (TS16, immunohistochemistry) PMID:9493826; 54 more
- Cxcr2: (TS19, immunohistochemistry) PMID:11444905
- Clu: (TS13, RNA in situ) PMID:22008794; (TS12, RNA in situ) PMID:22008794
- Cdon: (TS17, immunohistochemistry) PMID:21664576
- Irx3: (TS17, RNA in situ) PMID:26238476; (TS14, RNA in situ) PMID:9486539; 3 more
- Gtf2ird1: (TS20, immunohistochemistry) PMID:12971990; (TS17, immunohistochemistry) PMID:12971990; 1 more
- Ctnnb1: (TS15, immunohistochemistry) PMID:19720144

Structure: notochord
Identifier: EMAPA:16191
Parent terms: part of chordamesoderm
